GeneRIF Biological Term Annotations
Organism: Homo sapiens
Source: Harmonizome
Statements describing functions of genes distilled from biomedical publications

## rit2
Ras-like without CAAX 2. RIN belongs to the RAS (HRAS; MIM 190020) superfamily of small GTPases (Shao et al., 1999 [PubMed 10545207]).[supplied by OMIM, Mar 2008] (NCBI Entrez Gene Database, 6014)
Genes: RIT2, SLC6A3

## calrasxl1
Genes: CALR, JAK2, MPL

## vta1
vesicle (multivesicular body) trafficking 1. C6ORF55 encodes a protein involved in trafficking of the multivesicular body, an endosomal compartment involved in sorting membrane proteins for degradation in lysosomes (Ward et al., 2005 [PubMed 15644320]).[supplied by OMIM, Mar 2008] (NCBI Entrez Gene Database, 51534)
Genes: VPS4A, VTA1

## cisd2
CDGSH iron sulfur domain 2. The protein encoded by this gene is a zinc finger protein that localizes to the endoplasmic reticulum. The encoded protein binds an iron/sulfur cluster and may be involved in calcium homeostasis. Defects in this gene are a cause of Wolfram syndrome 2. [provided by RefSeq, Mar 2011] (NCBI Entrez Gene Database, 493856)
Genes: CISD1, CISD2

## klhdc2
kelch domain containing 2.  (NCBI Entrez Gene Database, 23588)
Genes: KLHDC1, KLHDC2

## ccpa
Genes: MBL2

## cyp2a13
Genes: CYP2A, CYP2A13, CYP2A6, CYP2B6, CYP2D6, CYP2F1

## ciz1
CDKN1A interacting zinc finger protein 1. The protein encoded by this gene is a zinc finger DNA binding protein that interacts with CIP1, part of a complex with cyclin E. The encoded protein may regulate the cellular localization of CIP1. Several transcript variants encoding different isoforms have been found for this gene. [provided by RefSeq, Apr 2012] (NCBI Entrez Gene Database, 25792)
Genes: CIZ1, ERH

## hgc
Genes: CD151, ITGA3

## dnak
Genes: GRPEL1, HSPA9, IFNG, IL10, INS

## xuanwei
Genes: CDKN2A, E2F1, PTEN

## cyp4a
Genes: CYP4A11, CYP4A22

## vegfavegfr1flt1
Genes: FLT1, KDR, VEGFA

## perp
PERP, TP53 apoptosis effector.  (NCBI Entrez Gene Database, 64065)
Genes: MDM2, PERP, TP53, TP63

## kdm3a
lysine (K)-specific demethylase 3A. This gene encodes a zinc finger protein that contains a jumonji domain and may play a role in hormone-dependent transcriptional activation. Alternative splicing results in multiple transcript variants. [provided by RefSeq, Apr 2009] (NCBI Entrez Gene Database, 55818)
Genes: HOXA1, KDM3A, TNK2

## cp690550
Genes: JAK3, TYK2

## cgs
Genes: CHGA, CHGB, SCG2, SCG3

## goto
Genes: HOXC11, HOXC6

## pfkfb4
6-phosphofructo-2-kinase/fructose-2,6-biphosphatase 4.  (NCBI Entrez Gene Database, 5210)
Genes: HIF1A, HMOX2, PFKFB3, PFKFB4

## xirp2
xin actin binding repeat containing 2.  (NCBI Entrez Gene Database, 129446)
Genes: NEB, NEBL, XIRP1, XIRP2

## tfpialphafvshort
Genes: F5, TFPI

## xpdaa
Genes: ERCC2, XRCC1

## wnk1spak
Genes: OSR1, SLC12A1, STK39

## pipkigamma661
Genes: PIP5K1C, TFAP2A

## stk32b
serine/threonine kinase 32B.  (NCBI Entrez Gene Database, 55351)
Genes: EVC, EVC2, LINC01587, STK32B

## hpx
hemopexin. This gene encodes a plasma glycoprotein that binds heme with high affinity. The encoded protein is an acute phase protein that transports heme from the plasma to the liver and may be involved in protecting cells from oxidative stress. [provided by RefSeq, Apr 2009] (NCBI Entrez Gene Database, 3263)
Genes: APOA1, APP, HPX

## s100a8s100a92tetramers
Genes: S100A8, S100A9

## egfrviiiexpressing
Genes: EGFR, LYN

## choriocapillaris
Genes: HADHA, ICAM1

## metap1
methionyl aminopeptidase 1.  (NCBI Entrez Gene Database, 23173)
Genes: METAP1, METAP2

